# antifreeze activity

Organism: Rattus norvegicus
Source: Gene Ontology annotations
Aspect: molecular function
Evidence codes: IEA electronic annotation

Inhibits the growth and recrystallization of ice crystals, thereby lowering the freezing point of water and preventing cellular damage at subzero temperatures. This activity is observed in various cold-adapted organisms, including certain fish, insects, and plants, and contributes to survival in extreme cold environments by stabilizing supercooled liquid states.

Genes annotated directly (1):
- Rcor1 (REST corepressor 1): enables, IEA

Identifier: GO:0016172
Parent terms: is a ice binding
